# CTD-2260A17.1

Organism: Homo sapiens
Source: miEAA, NPInter mature

microRNAs (7):
- hsa-miR-135b-5p
- hsa-miR-151a-3p
- hsa-miR-151b
- hsa-miR-299-3p
- hsa-miR-33a-3p
- hsa-miR-33b-3p
- hsa-miR-488-3p
